bmp receptor complex
Homo sapiens, Harmonizome dataset COMPARTMENTS Text-mining Protein Localization Evidence Scores

A protein complex that acts as a receptor for bone morphogenetic proteins (BMPs); a homo- or heterodimer of type I and/or type II BMP receptor subunits. (Gene Ontology, GO_0070724)

Set type: cellular component
Association: protein-cellular component associations from automated text-mining of biomedical literature
Measurement: association by text-mining

Genes (190):
BMPR2, BMPR1A, BMP4, BMP2, NOG, BMPR1B, BMP7, BMP6, SMAD5, ACVR1, SMAD4, SMAD9, CHRD, ID1, GDF9, ACVR2A, SMAD6, BMP15, TGFB1, GDF5, ACVRL1, BMP5, FST, BMP3, ACVR2B,
GDF2, ID3, RUNX2, CTDNEP1, MSX2, SMAD1, ALPG, ALPL, MSX1, ALPP, SMAD7, SMAD2, ZMYND11, SHH, HJV, SMAD3, ID2, AMHR2, NEO1, SMURF1, SOX9, BMP1, DLX5, BGLAP, NODAL,
SPART, NIPA1, HAMP, FGF8, ELAPOR2, GREM1, BMP8B, BMPER, HEY1, IHH, SP7, ZBTB2, ZFYVE16, GDF10, NDST3, TAB1, MNX1, SOST, SAMD1, ACVR1B, CACNA1E, SOX3, KCP, BMP10, FSTL1,
NDST4, SPP2, CTDSP1, CDCA2, LIMK1, OSR1, ACAN, BAMBI, TFR2, DUSP22, MIR21, EIF4EBP3, APLN, TGFBR1, HEY2, DKK1, BARX1, PPM1H, DLX3, OLIG1, COL6A1, HOXC8, HMX3, SMOC1, TGFB2,
FGF4, TMPRSS6, CERS4, FGF1, CDKN1A, RUNX3, FCHO2, PTHLH, ODAM, XIAP, HOXB6, CEMP1, ECSIT, FSHR, TOB2, SFTPC, SLC6A4, NDST2, HOXD12, EMC3, GATA3, GDF6, AKAP11, SMOC2, SOX2,
TBX18, BMP2K, VASH1, FCHO1, YOD1, EI24, KCNA5, CAV1, HACD1, FKBP1A, MEIS2, MYOD1, TFAP2C, TAGLN, CDKN2D, GREM2, SPARC, ANGPT1, WNT3A, SIX1, HAND2, DOCK4, CBLN2, FOXE3, TGFB3,
ATL1, EDN1, NIPAL4, FGF13, YIPF2, WNT2, FOXI1, RBBP7, ISL1, RGMA, ADAMTS3, EN1, MARK2, ENG, IL32, HEYL, CHRDL1, IER3, PRG1, SKI, HOXD11, OTX2, CTSK, TGFBR2, LEFTY1,
MYO10, NTRK3, EPS15L1, MESP1, PLXNA2, CD34, MGP, ACSL3, KRT15, COL10A1, GKN2, ADAMTS4, KCNK3, LEF1, STAMBP
